# Anterior segment mesenchymal dysgenesis

Organism: Homo sapiens
Source: Enrichr library DisGeNET
Set type: genes associated with a disease
Resource: https://www.disgenet.org

Genes (11):
CPAMD8, CYP1B1, FLNA, FOXE3, GYPA, GYPB, GYPE, LBX1, PITX2, PITX3, PXDN
